Organism: Homo sapiens
Source: miEAA, miRTarBase mature

microRNAs (29):
hsa-miR-130a-3p, hsa-miR-130b-3p, hsa-miR-196a-5p, hsa-miR-196b-5p, hsa-miR-19a-3p, hsa-miR-19b-3p, hsa-miR-301a-3p, hsa-miR-301b-3p, hsa-miR-3148, hsa-miR-3666, hsa-miR-382-3p, hsa-miR-4295, hsa-miR-454-3p, hsa-miR-4671-3p, hsa-miR-4733-3p, hsa-miR-4796-3p, hsa-miR-518a-5p, hsa-miR-520g-3p, hsa-miR-520h, hsa-miR-527, hsa-miR-548ag, hsa-miR-548ai, hsa-miR-548ba, hsa-miR-548m, hsa-miR-570-5p,
hsa-miR-593-5p, hsa-miR-6124, hsa-miR-769-5p, hsa-miR-93-5p

microRNA set: PRUNE2
